Organism: Homo sapiens
Source: Harmonizome dataset DisGeNET Gene-Disease Associations
Set type: disease
Association: gene-disease associations curated from genetic association studies
Measurement: genetic association by data aggregation from genome-wide association and other genetic association studies

Genes (9):
- ARTN (artemin)
- WT1 (WT1 transcription factor)
- NFE2L2 (NFE2 like bZIP transcription factor 2)
- CYP2C19 (cytochrome P450 family 2 subfamily C member 19)
- AGRP (agouti related neuropeptide)
- FSHR (follicle stimulating hormone receptor)
- NR5A1 (nuclear receptor subfamily 5 group A member 1)
- FMR1 (fragile X messenger ribonucleoprotein 1)
- XPNPEP2 (X-prolyl aminopeptidase 2)

Gene set: Gonadotropin-Resistant Ovary Syndrome
Link: https://www.disgenet.org/browser/0/1/0/C0086367
